# Bjornstad syndrome

Organism: Rattus norvegicus
Source: Rat Genome Database disease ontology annotations
Evidence codes: ISO sequence orthology

A syndrome that is characterized by early onset of hearing loss and hair loss due to pili torti, has material basis in homozygous or compound heterozygous mutation in the BCS1L gene on chromosome 2q35.

Genes annotated directly (1):
- Bcs1l (BCS1 ubiquinol-cytochrome c reductase complex chaperone): ISO from CTD; ISO from OMIM; ISO from ClinVar PMID:12910490

Identifier: DOID:0050677
Synonyms: BJS; deafness and pili torti, Bjornstad type; deafness-pili torti-hypogonadism syndrome; pili torti and nerve deafness; pili torti-deafness syndrome; pili torti-sensorineural hearing loss
Parent terms: is a autosomal recessive disease; is a sensorineural hearing loss; is a syndrome; is a hair disease; is a mitochondrial metabolism disease
